Gene set: Thapsigargin
Species: Homo sapiens
Database: Harmonizome dataset CTD Gene-Chemical Interactions
Description: An organic heterotricyclic compound that is a hexa-oxygenated 6,7-guaianolide isolated fron the roots of Thapsia garganica L., Apiaceae. A potent skin irritant, it is used in traditional medicine as a counter-irritant. Thapsigargin inhibits Ca(2+)-transporting ATPase mediated uptake of calcium ions into sarcoplasmic reticulum and is used in experimentation examining the impacts of increasing cytosolic calcium concentrations. (Chemical Entities of Biological Interest Ontology, CHEBI_9516)
Link: http://ctdbase.org/detail.go?type=chem&acc=D019284
Set type: chemical
Association: gene-chemical associations by manual literature curation
Measurement: association by literature curation

Genes (117):
PKD1, HSP90B1, ATP2A3, EIF3I, EIF2AK3, UCN, MAPK3, TRPC6, CASR, DIABLO, NR1I2, PPP1R15A, CPNE1, EIF2A, YWHAE, COPS4, AKT1, SYNCRIP, COL6A3, XIAP, CHRM1, MAPK8, SCFD1, PDCD6IP, ERN1,
GABBR2, NFKBIB, EIF2S1, EIF4BP1, NRF1, LYZ, HRAS, NFATC3, KRT6A, CEBPB, PTPN1, IL6ST, BRCA1, PPP3CA, CASP8, CASP12, IL6, HTR1A, NFE2L2, RCN2, CREB3L1, AHR, CASP7, LIF, PDIA3,
PLA2G6, CANX, TFAM, HNF4A, EGF, MAPK1, HR, CASP4, CFTR, SIRT7, PRKCB, XBP1, HPCA, TXNDC9, OXT, BIRC2, BRCA2, DDIT3, CAMK4, ADRA2A, IL1B, IL4, TIMM17A, ATF3, VEGFA,
PMAIP1, BAX, PARP1, SELENOT, EIF5A, LCN2, SLC8A1, CCL3, IRS1, JUN, CALR, CASP9, GABBR1, STIM1, ATF6, ATF4, PTGS2, STAT3, NFATC1, TUBB, ATP2A2, SERPINA1, TGM2, CASP2, TRPC3,
KRT8, MAPK9, CALU, HSPA9, PLOD3, TNF, TRAF2, PRKCD, RELA, CKB, SET, ALOX5, NACA, HSPA5, MYC, BIRC3, CASP3
